# regulation of developmental growth

Organism: Caenorhabditis elegans
Source: Gene Ontology annotations
Aspect: biological process
Evidence codes: IEA electronic annotation

Any process that modulates the frequency, rate or extent of developmental growth.

Genes annotated directly (1):
- pdk-1 (3-phosphoinositide-dependent protein kinase 1): involved in, IEA

Further genes annotated to more specific terms (133):
- adt-2 (A disintegrin and metalloproteinase with thrombospondin motifs adt-2;Peptidase M12B domain-containing protein)
- aex-5 (Endoprotease aex-5)
- age-1 (Phosphatidylinositol 3-kinase age-1)
- akt-1 (Serine/threonine-protein kinase akt-1)
- akt-2 (Serine/threonine-protein kinase akt-2)
- bec-1 (Beclin homolog)
- bir-1 (Chromosomal passenger complex protein bir-1)
- bli-4 (Endoprotease bli-4)
- cebp-1 (CCAAT/enhancer-binding protein homolog 1)
- ceh-17 (Homeobox protein ceh-17)
- clec-38 (C-type lectin domain-containing protein 38)
- cnnm-1 (Metal transporter cnnm-1)
- cnnm-3 (Metal transporter cnnm-3)
- crml-1 (CARMIL pleckstrin homology domain-containing protein)
- daf-11 (Receptor-type guanylate cyclase daf-11;guanylate cyclase)
- daf-16 (Forkhead box protein O)
- daf-2 (Insulin-like receptor subunit beta;Protein kinase domain-containing protein;receptor protein-tyrosine kinase)
- daf-22 (Non-specific lipid-transfer protein-like 2)
- daf-28 (uncharacterized protein)
- daf-4 (Cell surface receptor daf-4;Serine/threonine-protein kinase receptor;receptor protein serine/threonine kinase)
- dbl-1 (Protein dbl-1)
- dhs-28 (Ketoreductase domain-containing protein)
- dlk-1 (Mitogen-activated protein kinase kinase kinase dlk-1)
- dma-1 (LRRCT domain-containing protein)
- dpy-1 (VWFA domain-containing protein)
- dpy-11 (Thioredoxin-related transmembrane protein 1)
- dpy-18 (Prolyl 4-hydroxylase subunit alpha-1)
- dpy-2 (Cuticle collagen dpy-2)
- dpy-30 (Dosage compensation protein dpy-30)
- drag-1 (Repulsive guidance molecule B homolog drag-1)
- dss-1 (putative 26S proteasome complex subunit dss-1)
- eat-2 (Neuronal acetylcholine receptor subunit eat-2)
- eat-3 (Dynamin-like GTPase OPA1, mitochondrial)
- efa-6 (Exchange factor for Arf-6)
- egl-21 (Carboxypeptidase E)
- egl-3 (Neuroendocrine convertase 2)
- egl-4 (cGMP-dependent protein kinase;cGMP-dependent protein kinase egl-4)
- eif-2beta (Eukaryotic translation initiation factor 2 subunit 2)
- ets-4 (Transcription factor ets-4)
- fsn-1 (F-box/SPRY domain-containing protein 1)
- gcy-12 (Receptor-type guanylate cyclase gcy-12)
- gld-3 (Defective in germ line development protein 3)
- glo-4 (X-linked retinitis pigmentosa GTPase regulator homolog)
- grdn-1 (Girdin homolog)
- gro-1 (C2H2-type domain-containing protein)
- hlh-3 (Helix-loop-helix protein 3)
- hse-5 (D-glucuronyl C5-epimerase)
- hst-2 (Heparan sulfate 2-O-sulfotransferase hst-2)
- ima-3 (Importin subunit alpha-3)
- ins-4 (putative insulin-like peptide beta-type 1)
- ins-6 (putative insulin-like peptide beta-type 5)
- kin-20 (Casein kinase I isoform delta)
- kin-29 (Serine/threonine-protein kinase kin-29)
- kpc-1 (Furin-like protease kpc-1)
- lect-2 (Leukocyte cell-derived chemotaxin-2 homolog)
- let-607 (CREB-H transcription factor homolog let-607)
- let-653 (Protein let-653)
- let-756 (Protein let-756)
- lin-35 (Retinoblastoma-like protein homolog lin-35)
- lin-59 (putative histone-lysine N-methyltransferase lin-59)
- lin-7 (Protein lin-7 homolog)
- lon-1 (Protein lon-1;SCP domain-containing protein)
- lon-2 (LONg)
- lon-3 (Cuticle collagen lon-3)
- lrp-1 (Low-density lipoprotein receptor-related protein)
- mak-2 (MAP kinase-activated protein kinase mak-2)
- mdt-15 (Mediator of RNA polymerase II transcription subunit 15)
- mek-1 (Dual specificity mitogen-activated protein kinase kinase mek-1)
- mig-32 (Polycomb group RING finger protein 3 homolog mig-32)
- mkk-4 (MAP kinase kinase mkk-4)
- mlk-1 (Mitogen-activated protein kinase kinase kinase mlk-1)
- mnr-1 (Menorin)
- nac-2 (Sodium-dependent high-affinity dicarboxylate transporter 2)
- nhx-2 (Na(+)/H(+) exchanger protein 2)
- nst-1 (Guanine nucleotide-binding protein-like 3 homolog)
- nsun-1 (26S rRNA (cytosine-C(5))-methyltransferase nsun-1)
- obr-3 (PH domain-containing protein)
- odr-1 (guanylate cyclase)
- pde-2 (putative 3',5'-cyclic phosphodiesterase pde-2)
- pept-1 (Peptide transporter family 1)
- pha-2 (Homeobox protein HEX homolog pha-2)
- phb-1 (Mitochondrial prohibitin complex protein 1)
- phb-2 (Mitochondrial prohibitin complex protein 2)
- pmk-3 (Mitogen-activated protein kinase pmk-3;mitogen-activated protein kinase)
- png-1 (Peptide-N(4)-(N-acetyl-beta-glucosaminyl)asparagine amidase)
- ppm-2 (putative protein phosphatase 2C T23F11.1)
- rad-8 (Reticulon-4-interacting protein 1, mitochondrial)
- raga-1 (GTP-binding protein)
- rig-6 (Contactin rig-6)
- rpm-1 (E3 ubiquitin-protein ligase rpm-1)
- sad-1 (Serine/threonine kinase SAD-1)
- sam-4 (BLOC-1-related complex subunit 5)
- sbp-1 (Processed sterol regulatory element binding protein sbp-1)
- slt-1 (Slit homolog 1 protein)
- sma-1 (Spectrin beta chain)
- sma-10 (Leucine-rich repeats and immunoglobulin-like domains protein sma-10)
- sma-2 (Dwarfin sma-2;MH2 domain-containing protein)
- sma-3 (Dwarfin sma-3)
- sma-4 (Dwarfin sma-4;MH2 domain-containing protein)
- sma-5 (Mitogen-activated protein kinase sma-5;Protein kinase domain-containing protein)
- sma-6 (Serine/threonine-protein kinase receptor sma-6)
- sma-9 (Transcription factor sma-9)
- sop-2 (Polycomb protein sop-2;SAM domain-containing protein)
- sor-3 (Sop-2-related protein 3)
- spc-1 (Spectrin alpha chain)
- spd-1 (Protein regulator of cytokinesis 1)
- swan-1 (WD_REPEATS_REGION domain-containing protein)
- swsn-1 (SANT domain-containing protein;SWI/SNF complex subunit SMARCC2;SWIRM-assoc_1 domain-containing protein)
- tax-2 (Cyclic nucleotide-binding domain-containing protein)
- tax-4 (Cyclic nucleotide-gated channel)
- tfg-1 (Protein tfg-1)
- tin-10 (Mitochondrial import inner membrane translocase subunit Tim10)
- tin-9.1 (Mitochondrial import inner membrane translocase subunit Tim9)
- tin-9.2 (Mitochondrial import inner membrane translocase subunit Tim10B)
- tsp-21 (Tetraspanin-21)
- ttx-3 (LIM/homeobox protein ttx-3)
- umps-1 (Orotidine 5'-phosphate decarboxylase)
- unc-10 (Rab-3-interacting molecule unc-10)
- unc-104 (Kinesin-like protein unc-104)
- unc-119 (Protein unc-119)
- unc-26 (Synaptojanin)
- unc-40 (Netrin receptor unc-40)
- unc-44 (AO66 ankyrin;Ankyrin-2;Trans-sialidase;UNC-44;ZU5 domain-containing protein)
- unc-5 (Netrin receptor unc-5)
- unc-51 (Serine/threonine-protein kinase unc-51)
- unc-53 (Adapter protein unc-53;Calponin-homology (CH) domain-containing protein)
- unc-64 (Syntaxin-1A homolog)
- unc-69 (Short coiled-coil protein;Short coiled-coil protein homolog)
- unc-76 (MitMem_reg domain-containing protein;UNC-76)
- vhp-1 (Tyrosine-protein phosphatase vhp-1;protein-tyrosine-phosphatase)
- wdr-23 (DDB1- and CUL4-associated factor 11 homolog)
- wts-1 (Serine/threonine-protein kinase WARTS homolog)
- zag-1 (Zinc finger E-box-binding homeobox protein zag-1)

Identifier: GO:0048638
Parent terms: is a regulation of growth; is a regulation of developmental process
Regulates: regulates developmental growth
Child terms with annotated genes: regulation of synaptic assembly at neuromuscular junction (20); regulation of axon extension (38); regulation of multicellular organism growth (80); regulation of organ growth (6); positive regulation of developmental growth (68); negative regulation of developmental growth (21); regulation of collateral sprouting (3); regulation of sprouting of injured axon (12); regulation of dendrite extension (5)
